Gene set: female
Species: Homo sapiens
Database: Harmonizome dataset GeneRIF Biological Term Annotations
Description: A biological sex quality inhering in an individual or a population that only produces gametes that can be fertilised by male gametes. (Experimental Factor Ontology, EFO_0001265)
Set type: biological term
Association: gene-biological term associations from literature-supported statements describing functions of genes
Measurement: association by literature curation

Genes (498):
AARS2, ABCB1, ABCD1, ACE, ACE2, ACP1, ACTN3, ADAMTS14, ADCYAP1R1, ADD1, ADIPOQ, ADIPOR1, ADORA2A, ADRA2C, ADRB1, ADRB2, AEBP1, AGT, AGTR1, AHR, AHSG, AIRE, AKR1B15, AKR1C2, AKR1C3,
ALAS2, ALDH2, ALK, ALPL, AMH, AMPH, ANOS1, ANXA10, ANXA5, APOA1, APOA4, APOA5, APOE, APP, AR, ARG2, ARMS2, ARNT, AS3MT, ASPA, ASPN, AVPR2, BARD1, BCO1, BDKRB2,
BDNF, BGLAP, BIRC5, BMP15, BMP2, BMP7, BMPR1B, BMPR2, BRAF, BRCA1, BRCA2, BRD2, C4B, CACNA1F, CACNA1S, CAMP, CASK, CASP9, CASR, CCK, CCL2, CCL5, CCR5, CD14, CD36,
CD4, CD40LG, CD59, CDKL5, CDKN1A, CDKN1B, CDKN2A, CELA3B, CETP, CFH, CFTR, CGA, CGB3, CHM, CHRM3, CLCN1, CLDN10, CLDN18, CNBP, CNR1, CNTNAP2, COG6, COL18A1, COL2A1, COL4A5,
COL5A1, COL7A1, COMT, CRP, CSF2, CTLA4, CTNNB1, CTSD, CXCL8, CYBA, CYBB, CYP11B1, CYP11B2, CYP17A1, CYP19A1, CYP1A1, CYP1A2, CYP2D6, CYP3A4, CYSLTR1, DAOA, DCX, DEAF1, DEFB118, DEFB126,
DKK1, DLG5, DMD, DNAH1, DNAH5, DNAI1, DNMT1, DNMT3A, DNMT3B, DPPA3, DRD2, DRD3, DRD4, DYSF, EBAG9, EDA, EDA2R, EFNB1, EGFR, EHD3, ELAVL1, EPHX1, EPO, ERBB2, ERBB3,
ERCC1, ERCC5, ESR1, ESR2, EWSR1, EXT2, F12, F2, F3, F5, F8, F9, FABP1, FCGRT, FGF21, FGFR3, FGFR4, FH, FHIT, FKBP5, FLI1, FLT1, FMR1, FOXL2, FOXN1,
FOXO1, FOXO3, FOXP3, FRMD7, FSHB, FSHR, FSTL1, FTO, G6PD, GABRA1, GABRG2, GAL, GAST, GC, GDF5, GDF9, GDI1, GDNF, GFAP, GHRL, GJB2, GJB6, GJC2, GNA13, GNB3,
GPER1, GPR78, GRM1, GRN, GSTM1, GSTP1, GSTT1, H19, HCCS, HGF, HLA-B, HLA-DQA1, HLA-DQB1, HLA-DRB1, HLA-DRB4, HLA-E, HLA-G, HNF4A, HOXA10, HOXA11, HOXA13, HPRT1, HRAS, HSD17B1, HSD17B2,
HTR1A, HTR2A, HTR2C, ICAM1, IDS, IFNG, IFNL3, IGF1, IGF1R, IGF2, IGFBP1, IGHMBP2, IGL, IKBKG, IL10, IL1B, IL1RAPL1, IL26, IL2RA, IL6, IL6ST, IRAK1, IRF2BPL, IRS1, IZUMO1,
KCNJ5, KCNJ8, KDM5D, KDR, KIF6, KISS1, KISS1R, KIT, KLB, KLF8, KLK3, KMT2A, KRAS, KRT17, LAMP2, LDLR, LEP, LEPQTL1, LEPR, LGR5, LHCGR, LINGO1, LMNA, LOX, LPA,
LPL, LRP2BP, LRP5, LRRK2, MAGEA11, MAOA, MAP2K1, MAPK1, MAPK3, MAPT, MBD1, MBD2, MC4R, MCF2L2, MDM2, MECP2, MEFV, MEIS1, MGP, MICB, MIF, MIR221, MIR25, MME, MMP9,
MSH2, MSH6, MTHFR, MTM1, MTOR, MTR, MUC1, MUC16, MYOG, NAMPT, NAT1, NCOA2, NEDD4L, NEU1, NF1, NF2, NFE2L2, NFKB1, NFKBIA, NGF, NGFR, NLRP3, NLRP7, NOD1, NOD2,
NOS3, NOTCH2, NOTCH4, NPC1L1, NPFFR1, NPPB, NPY, NR3C1, NR3C1P1, NR5A1, NRAS, NRG3, NTRK2, NTRK3, NUDT1, NUP153, OPRD1, OSTM1, OTC, PBX1, PCBP1, PCDH19, PDHA1, PEX5, PGR,
PIM1, PISRT1, PLA2G7, PLIN2, PLIN3, PLIN4, PLS3, POMC, POMT1, PON1, PORCN, POU3F4, PPARA, PPARG, PPBP, PRPF31, PSEN1, PTCH1, PTEN, PTGS1, PTH, PTN, PTPN1, PTPN22, PTPRN,
PTX3, RAD51, RET, RETN, RIPK2, ROR2, RORA, RPGR, RPS6KA2, RTN4, RUNX1, S100A7, S100B, S1PR2, SCARB1, SCD, SCGB1A1, SCN1A, SCNN1A, SDC3, SDHB, SELE, SELL, SELP, SELPLG,
SERPINE1, SEZ6L, SH2B1, SHANK1, SHMT1, SLC11A2, SLC16A2, SLC22A4, SLC2A9, SLC6A3, SLC6A4, SLC6A8, SLCO1B1, SLPI, SMC1A, SOAT1, SOD1, SORL1, SOST, SOX11, SOX2, SOX9, SPA17, SRD5A1, SRD5A2,
SREBF2, SRY, SST, STAG3, STAT4, STC1, STS, STXBP5, SULT1E1, SYK, SYN1, TAC3, TACR3, TBX21, TCF3, TERT, TFE3, TFRC, TGFB1, THRA, TIMP1, TLR2, TLR3, TLR4, TLR7,
TMPRSS6, TNF, TNFRSF11A, TNFRSF11B, TNFRSF12A, TNFRSF1B, TNFRSF4, TNFSF12, TNNI2, TOP2A, TP53, TP63, TP73, TPH2, TPM2, TPM3, TPO, TRPV1, TSC1, TSC2, TSHR, TSLP, TSNAX, TSPO, TSPY1,
TTF1, TTR, UCHL1, UCN, UCP1, UGT1A1, USP9X, VCAM1, VDR, VEGFA, WFDC2, WNT4, WNT7A, WT1, XBP1, XIST, XPC, XRCC1, XRCC5, XRCC6, ZAR1, ZEB2, ZIC3
